# positive regulation of collagen catabolic process

Organism: Bos taurus
Source: Gene Ontology annotations
Aspect: biological process
Evidence codes: IEA electronic annotation

Any process that activates or increases the frequency, rate or extent of collagen catabolism. Collagen catabolism is the proteolytic chemical reactions and pathways resulting in the breakdown of collagen in the extracellular matrix.

Genes annotated directly (1):
- VSIR (V-set immunoregulatory receptor): involved in, IEA

Identifier: GO:0120158
Synonyms: positive regulation of collagen breakdown; positive regulation of collagen catabolism; positive regulation of collagen degradation; up regulation of collagen catabolic process; up-regulation of collagen catabolic process; upregulation of collagen catabolic process
Parent terms: is a positive regulation of catabolic process; is a regulation of collagen catabolic process; is a positive regulation of collagen metabolic process
Regulates: positively regulates collagen catabolic process
